Set: Skeletal Dysplasia
Species: Homo sapiens
Database: Harmonizome dataset DisGeNET Gene-Disease Associations
Description: A general term describing features characterized by abnormal development of bones and connective tissues. (Human Phenotype Ontology, HP_0002652)
Link: https://www.disgenet.org/browser/0/1/0/C0410528
Set type: disease
Association: gene-disease associations curated from genetic association studies
Measurement: genetic association by data aggregation from genome-wide association and other genetic association studies

Genes (182):
ABCC9, ACAN, ACP5, ACTB, ACTG1, ACVR1, AFF4, AKT1, ALDH3A2, ALG9, ALPL, AMER1, ANKH, ANOS1, ATF4, B3GAT3, B4GALT7, BMP2, BMPR1B, C2CD3, CCDC141, CDH3, CEP120, CHD7, COL10A1,
COL11A1, COL1A1, COL1A2, COL2A1, COL3A1, COMP, CSF1R, CSGALNACT1, CTSA, CTSK, CYP26B1, DCC, DCHS1, DDRGK1, DLL3, DMP1, DUSP6, DYM, DYNC2H1, DYNC2I1, DYNC2I2, DYNC2LI1, EBP, EFTUD2, EHMT1,
EIF2AK3, ENPP1, ERF, EXTL3, FAT4, FBN1, FEZF1, FGD3, FGF17, FGF8, FGFR1, FGFR3, FLNA, FLNB, FLRT3, FST, FZD2, GALNS, GDF5, GH1, GJA1, GLI3, GNAS, GNPTAB, GYPA,
GYPB, GYPE, HBB, HESX1, HS6ST1, HSPA9, HSPG2, IARS2, IDUA, IFT140, IFT172, IFT80, IHH, IL17RD, INPP5E, KCNJ8, KIAA0753, KIF22, KISS1R, KRAS, LEMD3, LFNG, LIFR, LMX1B, LTBP3,
MAB21L2, MAGEL2, MATN1, MBTPS1, NAGLU, NANS, NEU1, NKX3-2, NLRC4, NLRP3, NOTCH2, NPPC, NPR2, NSMF, NTRK1, P4HB, PDE4D, PEX1, PEX10, PEX11B, PEX12, PEX13, PEX14, PEX16, PEX19,
PEX2, PEX26, PEX3, PEX5, PEX6, PEX7, PGM3, PHYH, PISD, POLR1C, POLR1D, POP1, PRKAR1A, PRMT7, PROK2, PROKR2, PTEN, PTH, PTH1R, PTHLH, RECQL4, RMP64, ROR2, RSPRY1, RUNX2,
SBDS, SEC23A, SEC24D, SEMA3A, SF3B4, SGMS2, SH3PXD2B, SHOX, SLC10A7, SLC35A3, SLC35D1, SLC39A13, SMARCAL1, SMUG1, SOX10, SOX9, SPRY4, STAT1, TACR3, TCOF1, THRA, TMEM67, TMEM87B, TREM2, TRIP11,
TRPS1, TRPV4, TTC21B, TYROBP, WDR11, WDR19, XYLT1
